increased circulating triglyceride level
Rattus norvegicus, Rat Genome Database, Mammalian Phenotype annotations

greater concentration of naturally occurring esters of three fatty acids and glycerol in the blood; triglycerides are widespread in adipose tissue, commonly circulate in the blood in the form of lipoproteins, and are involved in the process of bidirectional transference of adipose fat and blood glucose with the liver

Identifier: MP:0001552
Synonyms: hypertriglyceridaemia; hypertriglyceridemia
Parent terms: is a increased triglyceride level; is a abnormal circulating triglyceride level

Genes whose perturbation gives this phenotype (7):
- Bscl2 (BSCL2 lipid droplet biogenesis associated, seipin): PMID:25934999
- Gja8 (gap junction protein, alpha 8): PMID:27871290
- Gck (glucokinase): PMID:10512368
- Nr4a1 (nuclear receptor subfamily 4, group A, member 1): PMID:24722447
- Mc4r (melanocortin 4 receptor): PMID:24400148
- Lepr (leptin receptor): PMID:27225180; PMID:26537785; PMID:27465994; 2 more
- Lep (leptin): PMID:23800849
